AQP3
Homo sapiens, Harmonizome dataset Pathway Commons Protein-Protein Interactions

aquaporin 3 (Gill blood group). This gene encodes the water channel protein aquaporin 3. Aquaporins are a family of small integral membrane proteins related to the major intrinsic protein, also known as aquaporin 0. Aquaporin 3 is localized at the basal lateral membranes of collecting duct cells in the kidney. In addition to its water channel function, aquaporin 3 has been found to facilitate the transport of nonionic small solutes such as urea and glycerol, but to a smaller degree. It has been suggested that water channels can be functionally heterogeneous and possess water and solute permeation mechanisms. [provided by RefSeq, Aug 2011] (NCBI Entrez Gene Database, 360)

Link: http://www.ncbi.nlm.nih.gov/gene/360
Set type: interacting protein
Association: protein-protein associations from low-throughput or high-throughput protein-protein interaction data
Measurement: association by data aggregation

Genes (9):
- HNF4A (hepatocyte nuclear factor 4 alpha)
- STX4 (syntaxin 4)
- EXOC3 (exocyst complex component 3)
- AQP5 (aquaporin 5)
- PLD2 (phospholipase D2)
- HNF1A (HNF1 homeobox A)
- ELAVL1 (ELAV like RNA binding protein 1)
- EXOC4 (exocyst complex component 4)
- CAV1 (caveolin 1)
